Organism: Danio rerio
Source: Alliance of Genome Resources disease annotations
Evidence codes: IEA electronic annotation

Associated genes (1):
- anapc2 (anaphase promoting complex subunit 2): marker via orthology, IEA based on ANAPC2 (Hsa)

Disease: lung adenoma
A lung benign neoplasm that derives from glandular epithelial cells.
Identifier: DOID:5386
Synonyms: adenoma of lung; pulmonary adenoma
Parent terms: is a lung benign neoplasm; is a adenoma
